Organism: Homo sapiens
Source: DisGeNET, all sources
Class: Disease or Syndrome

Score 0.3 or more (11):
- ACTB (actin beta)
- COL2A1 (collagen type II alpha 1 chain)
- COL9A1 (collagen type IX alpha 1 chain)
- COL11A2 (collagen type XI alpha 2 chain)
- FGF3 (fibroblast growth factor 3)
- GJB2 (gap junction protein beta 2)
- GJB3 (gap junction protein beta 3)
- LRP2 (LDL receptor related protein 2)
- SLC26A4 (solute carrier family 26 member 4)
- FADD (Fas associated via death domain)
- IRX5 (iroquois homeobox 5)

Score below 0.1, mostly text-mined (3):
OPA1 SOBP NPL

Disease: Sensory hearing loss
UMLS: C1691779
